Rap protein signal transduction
Mus musculus, Gene Ontology annotations

An intracellular signaling cassette in which a small monomeric GTPase of the Rap subfamily relays a signal.

Identifier: GO:0032486
Parent terms: is a small GTPase-mediated signal transduction
Aspect: biological process
Evidence codes: IBA biological aspect of ancestor; IDA direct assay; IEA electronic annotation; ISO sequence orthology; ISS sequence or structural similarity

Genes annotated directly (10):
- Plk2 (polo like kinase 2): involved in, ISS; ISO
- Rap1a (Rap1a member of RAS oncogene family): involved in, IEA; ISS; IBA; ISO
- Rap1b (RAS related protein 1b): involved in, IEA; ISS; IBA
- Rap2a (RAS related protein 2a): involved in, IDA PMID:19061864; IEA; IBA
- Rap2b (RAP2B, member of RAS oncogene family): involved in, IDA PMID:19061864; IEA; IBA
- Rap2c (RAP2C, member of RAS oncogene family): involved in, IDA PMID:19061864; IEA; IBA
- Rapgef1 (Rap guanine nucleotide exchange factor (GEF) 1): involved in, ISO
- Rapgef2 (Rap guanine nucleotide exchange factor (GEF) 2): involved in, ISS; IBA; IEA; ISO
- Rapgef3 (Rap guanine nucleotide exchange factor (GEF) 3): involved in, ISS; IBA; IEA; ISO
- Sgsm3 (small G protein signaling modulator 3): involved in, ISS; IEA

Genes annotated directly: involved in, IBA (4):
Rapgefl1, Rapgef5, Rapgef6, Rapgef4
